Organism: Caenorhabditis elegans
Source: Alliance of Genome Resources disease annotations
Evidence codes: IEA electronic annotation

Associated genes (2):
- hda-3 (Histone deacetylase): marker via orthology, IEA based on Hdac2 (Rno)
- hda-1 (Histone deacetylase 1): marker via orthology, IEA based on Hdac2 (Rno)

Further genes annotated to more specific terms (6):
haf-8 K03B8.6 haf-7 cnp-2 acn-1 Y46B2A.3

Disease: bronchitis
A bronchial disease that is an inflammation of the bronchial tubes. It is caused by bacteria and viruses. The disease has symptom cough with mucus, has symptom shortness of breath, has symptom low fever and has symptom chest tightness.
Identifier: DOID:6132
Synonyms: acute bronchitis; Bronchitides; chest cold; chest infection; chronic bronchitis; CI - chest infection
Parent terms: is a bronchial disease; is a Inflammation; is a Respiratory Tract Infections
Child terms with annotated genes: bronchiolitis (6)
